GO term: glial cell development
Species: Rattus norvegicus
Database: Gene Ontology annotations
Description: The process aimed at the progression of a glial cell over time, from initial commitment of the cell to a specific fate, to the fully functional differentiated cell.
Identifier: GO:0021782
Parent terms: is a cell development; part of glial cell differentiation
Child terms with annotated genes: astrocyte development (39); oligodendrocyte development (65); microglia development (6); Schwann cell development (47); establishment of glial blood-brain barrier (2); glial cell projection elongation (4)
Aspect: biological process
Evidence codes: IEA electronic annotation; IMP mutant phenotype; ISO sequence orthology

Genes annotated directly (7):
- Nfix (nuclear factor I X): involved in, ISO
- Pdgfb (platelet derived growth factor subunit B): acts upstream of or within, ISO
- Phgdh (phosphoglycerate dehydrogenase): acts upstream of or within, ISO
- Pick1 (protein interacting with PRKCA 1): involved in, IMP PMID:23843614
- Sox4 (SRY-box transcription factor 4): involved in, ISO
- Sox11 (SRY-box transcription factor 11): involved in, IEA; ISO
- Lgi4 (leucine-rich repeat LGI family, member 4): acts upstream of or within, ISO

Further genes annotated to more specific terms (150):
Arhgef10, Aspa, Cdk5, App, Shh, Ndrg1, Agt, Cntn1, Tlr4, Ilk, Gpm6b, Naglu, Med12, Mios, Zfp488, C5ar1, Mt2, Tlr2, Fgfr3, Erbb3, Csf1r, Tfap2a, Ifng, Cd9, Eif2b5,
Ascl1, Itgam, Lrp1, Ror1, Cadm4, Gstp1, Ckap5, Hras, Dag1, Hes5, Ski, Drd1, Clu, Hdac10, Dicer1, Map2k2, Kras, Cers6, Tenm4, Hdac11, Tspan2, B4galt5, Mecp2, Nkx6-2, Cntnap2,
B4galt6, Ror2, Mxra8, Grn, Gsn, Col6a1, Plec, S100a8, Dll1, Plp1, Pard3, Pals1, C1qa, Akt2, Adgrg6, Pmp22, Sos1, Cntf, Bace2, Ulk4, Nrg1, Mapk1, Egfr, Nsun5, Mobp,
Ntrk2, Kcnj10, Met, Lamb2, Nf1, Lpar1, Mag, Fpr2, Id4, Psen1, Ntrk3, Sirt2, Sod1, Eif2b1, Lyn, S100a9, Ncstn, Fa2h, Map2k1, Enpp1, Zeb2, Olig1, Kcnq3, Akt1, Erbb2,
Prx, Trem2, Pten, Mdk, Dmd, Pou3f2, Sox10, Tnfrsf1a, Ano1, Eif2b3, Id2, Wasf3, Pi4ka, Pou3f1, Nrros, Eif2b2, Smo, Myoc, Cspg5, Tgfb1, Ercc2, Eif2b4, Slc25a46, Adora2a, Abca2,
Muc3a, Grb2, Ncmap, Sh3tc2, Mapk3, Tppp, Tcf7l2, Raf1, Ager, Cntnap1, Robo1, Cntn2, Ccdc39, Cfh, Adam22, Gfap, Vim, Smarca4, Ifngr1, Lamc3, Itgb4, Il1b, Cers5, Myrf, Nkx2-2
